# increased malignant tumor incidence

Organism: Mus musculus (genes given as human orthologs)
Source: Harmonizome dataset MPO Gene-Phenotype Associations
Set type: phenotype
Association: gene-phenotype associations from phenotyping studies of knockout mice
Measurement: association by various assays depending on phenotype

higher than normal incidence of locally invasive, destructive and metastatic tumors (Mammalian Phenotype Ontology, MP_0002018)

Genes (196):
A4GNT, ABCB4, ACOX1, ACP3, ACTB, AHR, AMHR2, ANXA7, APC, APEX1, ARID4A, ASXL1, ATAD5, ATM, ATP11C, ATP2A2, ATP2C1, AURKA, AURKB, B3GNT6, BECN1, BHLHA15, BHMT, BIN3, BRAF,
BRCA1, BRCA2, BTG3, BUB1, BUB1B, CABLES1, CBX7, CCNDBP1, CDKN1A, CDKN1B, CDKN2A, CDKN2B, CDKN2C, CERS2, CHUK, COP1, CREBBP, CTNNB1, CUL9, CXCR6, CYTIP, DCC, DCLRE1A, DDB2, DGKD,
DKC1, DNA2, DNAI7, DOK1, DOK2, DOK3, E2F1, EAF2, EEF1E1, ENTPD5, ERRFI1, EXO1, F3, FAH, FANCD2, FASLG, FBXO4, FEN1, FHIT, FLT3, FOXM1, FOXN1, FOXO3, FSHR, FZR1,
GNAI2, GNMT, GON4L, GPRC5A, GPX7, GRM1, GTF2IRD1, HCK, HIC1, HMGN1, HPRT1, HRAS, HTATIP2, IFNG, IL10, IL12RB2, ING2, IQGAP2, KMT2A, KRAS, LATS1, LIG1, LIG4, LMO7, LTBP4,
LZTS1, MAD1L1, MAD2L1, MC4R, MCM4, MCM9, MDM2, MEN1, MET, MIF, MIR122, MLH1, MMP8, MSH2, MSH3, MSH6, MSMB, MUC2, MUS81, MZF1, NBN, NCOA5, NF1, NF2, NKX2-8,
NR1H4, NUDT1, OGG1, PAQR3, PINX1, PLK1, PLK3, PMS2, POLD1, POLE, POLH, PPARD, PPP2R1A, PRDM2, PRDX1, PRF1, PRKAR1A, PRLR, PSMB9, PTCH1, PTEN, RASSF1, RASSF5, RB1, RECQL4,
RGPD1, RINT1, RNF8, ROBO1, S100A4, SAV1, SCRIB, SFN, SIRT2, SLC29A3, SMAD3, SMARCB1, SMG1, SMURF2, SPTBN1, SRPX, SSBP2, STAG1, STK11, STK4, TES, TFF1, TGFB1, TGFBI, THRB,
TIAM1, TLR2, TNK1, TOM1L2, TP53, TP53BP2, TP63, TP73, TPX2, TRIM24, TRIM62, TSC1, TSC2, TUSC2, TXNIP, UACA, USP44, WIF1, WWOX, XPA, XPC

Link: http://www.informatics.jax.org/searches/Phat.cgi?id=MP:0002018
